Organism: Homo sapiens
Source: miEAA, GO Annotations indirect mature

microRNAs (44):
- hsa-let-7b-5p
- hsa-miR-101-3p
- hsa-miR-106a-5p
- hsa-miR-124-3p
- hsa-miR-125b-5p
- hsa-miR-128-3p
- hsa-miR-130a-3p
- hsa-miR-132-3p
- hsa-miR-137-3p
- hsa-miR-143-3p
- hsa-miR-144-3p
- hsa-miR-146a-5p
- hsa-miR-16-5p
- hsa-miR-17-5p
- hsa-miR-181a-5p
- hsa-miR-187-3p
- hsa-miR-199a-3p
- hsa-miR-199a-5p
- hsa-miR-19a-3p
- hsa-miR-203a-3p
- hsa-miR-204-5p
- hsa-miR-21-5p
- hsa-miR-24-3p
- hsa-miR-26a-5p
- hsa-miR-26b-5p
- hsa-miR-27b-5p
- hsa-miR-335-5p
- hsa-miR-34a-5p
- hsa-miR-379-3p
- hsa-miR-452-5p
- hsa-miR-489-3p
- hsa-miR-5003-3p
- hsa-miR-514a-3p
- hsa-miR-514b-3p
- hsa-miR-515-5p
- hsa-miR-519d-5p
- hsa-miR-519e-5p
- hsa-miR-556-5p
- hsa-miR-558
- hsa-miR-5695
- hsa-miR-589-5p
- hsa-miR-6818-3p
- hsa-miR-877-3p
- hsa-miR-887-3p

microRNA set: positive regulation of fever generation (GO:0031622)
